Channel Inhibitor Activity (GO:0016248)
Homo sapiens, Enrichr library GO Molecular Function 2026

Set type: genes annotated to a Gene Ontology molecular function
Resource: http://www.geneontology.org/

Genes (15):
KCNV1 ANKRD36C KCNMB2 TMC7 STOML3 BCL2 STOM NEDD4 STOML1 RACK1 ENSA LAMP1 LAMP2 WNK4 NHERF4
